Organism: Homo sapiens
Source: Enrichr library lncHUB lncRNA Co-Expression
Set type: genes whose expression correlates most with the named gene across public RNA-seq samples
Resource: https://amp.pharm.mssm.edu/lnchub/

Genes (100):
- ABCC4 (ATP binding cassette subfamily C member 4 (PEL blood group))
- ACP3 (acid phosphatase 3)
- ADRB1 (adrenoceptor beta 1)
- ALDH1A3 (aldehyde dehydrogenase 1 family member A3)
- ANO7 (anoctamin 7)
- ARFGAP3 (ARF GTPase activating protein 3)
- ARFIP2 (ARF interacting protein 2)
- ARG2 (arginase 2)
- ARHGAP6 (Rho GTPase activating protein 6)
- ATP2C1 (ATPase secretory pathway Ca2+ transporting 1)
- BEND4 (BEN domain containing 4)
- BHLHA15 (basic helix-loop-helix family member a15)
- C19orf48P (chromosome 19 open reading frame 48, pseudogene)
- C9orf152 (chromosome 9 open reading frame 152)
- CAB39L (calcium binding protein 39 like)
- CAMKK2 (calcium/calmodulin dependent protein kinase kinase 2)
- CANT1 (calcium activated nucleotidase 1)
- CFAP69 (cilia and flagella associated protein 69)
- CHRM1 (cholinergic receptor muscarinic 1)
- CHRNA2 (cholinergic receptor nicotinic alpha 2 subunit)
- CPNE4 (copine 4)
- CREB3L4 (cAMP responsive element binding protein 3 like 4)
- CUX2 (cut like homeobox 2)
- CWH43 (cell wall biogenesis 43 C-terminal homolog)
- DHRS7 (dehydrogenase/reductase 7)
- DMXL1 (Dmx like 1)
- ENTPD5 (ectonucleoside triphosphate diphosphohydrolase 5)
- ERGIC1 (endoplasmic reticulum-golgi intermediate compartment 1)
- FAAH (fatty acid amide hydrolase)
- FBXO25 (F-box protein 25)
- FOLH1 (folate hydrolase 1)
- GALNT7 (polypeptide N-acetylgalactosaminyltransferase 7)
- GLB1L2 (galactosidase beta 1 like 2)
- GOLM1 (golgi membrane protein 1)
- H2AJ (H2A.J histone)
- HOMER2 (homer scaffold protein 2)
- HOXB13 (homeobox B13)
- KLK3 (kallikrein related peptidase 3)
- KLK4 (kallikrein related peptidase 4)
- LMAN1L (lectin, mannose binding 1 like)
- LRRC26 (leucine rich repeat containing 26)
- MON1B (MON1 vesicular trafficking associated B)
- NAAA (N-acylethanolamine acid amidase)
- NANS (N-acetylneuraminate synthase)
- NEDD4L (NEDD4 like E3 ubiquitin protein ligase)
- NKX3-1 (NK3 homeobox 1)
- NPDC1 (neural proliferation, differentiation and control 1)
- NWD1 (NACHT and WD repeat domain containing 1)
- OR51E2 (olfactory receptor family 51 subfamily E member 2)
- PABPC1L2A (poly(A) binding protein cytoplasmic 1 like 2A)
- PABPC1L2B (poly(A) binding protein cytoplasmic 1 like 2B)
- PDE9A (phosphodiesterase 9A)
- PDLIM5 (PDZ and LIM domain 5)
- PGM3 (phosphoglucomutase 3)
- PLPP1 (phospholipid phosphatase 1)
- PLPP6 (phospholipid phosphatase 6)
- PM20D2 (peptidase M20 domain containing 2)
- PMEPA1 (prostate transmembrane protein, androgen induced 1)
- PNPLA7 (patatin like domain 7, lysophospholipase)
- POTEH (POTE ankyrin domain family member H)
- PPM1H (protein phosphatase, Mg2+/Mn2+ dependent 1H)
- PPP3CA (protein phosphatase 3 catalytic subunit alpha)
- PRAC1 (PRAC1 small nuclear protein)
- PRAC2 (PRAC2 small nuclear protein)
- RAB3B (RAB3B, member RAS oncogene family)
- RABEP2 (rabaptin, RAB GTPase binding effector protein 2)
- RDH11 (retinol dehydrogenase 11)
- RFPL2 (ret finger protein like 2)
- RNF41 (ring finger protein 41)
- RWDD2A (RWD domain containing 2A)
- SGSM3 (small G protein signaling modulator 3)
- SH3RF1 (SH3 domain containing ring finger 1)
- SIM2 (SIM bHLH transcription factor 2)
- SLC30A4 (solute carrier family 30 member 4)
- SLC44A4 (solute carrier family 44 member 4)
- SLC45A3 (solute carrier family 45 member 3)
- SORD (sorbitol dehydrogenase)
- SPDEF (SAM pointed domain containing ETS transcription factor)
- SPON2 (spondin 2)
- STEAP1 (STEAP family member 1)
- STEAP2 (STEAP2 metalloreductase)
- SYT7 (synaptotagmin 7)
- TBL1Y (transducin beta like 1 Y-linked)
- TESK2 (testis associated actin remodelling kinase 2)
- TMEFF2 (transmembrane protein with EGF like and two follistatin like domains 2)
- TMPRSS2 (transmembrane serine protease 2)
- TMSB15A (thymosin beta 15A)
- TRIM36 (tripartite motif containing 36)
- TRIM68 (tripartite motif containing 68)
- TRPM4 (transient receptor potential cation channel subfamily M member 4)
- TRPM8 (transient receptor potential cation channel subfamily M member 8)
- TRPV6 (transient receptor potential cation channel subfamily V member 6)
- TSPAN1 (tetraspanin 1)
- TXNDC16 (thioredoxin domain containing 16)
- ZNF350 (zinc finger protein 350)
- ZNF613 (zinc finger protein 613)
- ZNF614 (zinc finger protein 614)
- ZNF615 (zinc finger protein 615)
- ZNF761 (zinc finger protein 761)
- ZNF813 (zinc finger protein 813)

Gene list: LINC01659
